Organism: Danio rerio
Source: FishEnrichr library Phenotype GeneRIF
Set type: genes linked to the term through PubMed papers that mention both

Genes (9):
- 192346
- ahr2 (aryl hydrocarbon receptor 2)
- jmjd6 (jumonji domain containing 6, arginine demethylase and lysine hydroxylase)
- klf2a (KLF transcription factor 2a)
- npas4a (neuronal PAS domain protein 4a)
- npas4b (neuronal PAS domain protein 4b)
- ogg1 (8-oxoguanine DNA glycosylase)
- plrg1 (pleiotropic regulator 1)
- yy1a (YY1 transcription factor a)

Gene list: cell proliferation involved in heart morphogenesis
